# HGC-27

Organism: Homo sapiens
Source: Harmonizome dataset COSMIC Cell Line Gene Mutation Profiles
Set type: cell line
Association: gene-cell line associations by mutation of gene in cell line
Measurement: gene mutation by data aggregation

This human gastric carcinoma cell line was established by culture of the metastatic lymph node from a gastric cancer patient diagnosed histological as undifferentiated carcinoma. (BRENDA Tissue and Enzyme Source Ontology, BTO_0004828)

Genes (881):
SYF2, TIAM1, RTL1, STARD5, NUP210L, INO80C, ASIC5, CCDC54, PASD1, ENTREP1, CD55, PPP1R13B, EML2, GOLGA8H, FXR1, BCL9, PCNT, OR6C68, ASTN2, SFMBT2, NOM1, BBX, SYNE1, SCUBE2, ATP1A3,
MCM9, PNLDC1, ABCB6, ASB9, ACIN1, PAOX, DMBT1, ABCD4, TXN, IPO8, ZNF318, PIWIL2, BCL7B, TECTA, APP, OR4C6, ZNF788P, TRIML2, GFRAL, UTP6, CIRSR, MUC3B, ZNF292, ZNF655, NUDT5,
GNL2, TPP1, PANK4, MUC19, SMAD4, MTRR, BCAN, MAPK13, VPS37C, WDR35, TMEM213, DECR2, NEMP1, ZPBP, CDK8, DUSP16, ESCO2, PDZD7, DAAM2, LPCAT3, PPP1R37, NUP93, PCNX2, OR2L2, FRZB,
IGFBPL1, NAPRT, RASGEF1C, VWDE, ZNF229, LYPLAL1, ACACB, PGK2, B4GALNT3, PCDHA7, MUC16, RIPOR1, CCNG2, POU2F2, MCOLN1, USE1, FNTB, EPHA6, SBF1, VPS52, ECE1, SIPA1L1, PDE4DIP, MEP1B, GJD2,
PRC1, UQCRC1, ANKFN1, KCNJ2, ELMO1, PIK3CA, INTS4, ANO2, LIMD2, CD34, ASCC3, FAM185A, DGKD, ELF3, AK7, IFT74, TYR, ELK4, FBXO38, ENKUR, RPS16, IQGAP2, PSRC1, KLHL12, OR2L1P,
NOS2, SIDT1, PRR22, USP10, ITGA7, KMT2D, NUCB2, NEB, PSMD5, KRT34, CSMD1, FARP1, HDAC9, CREBBP, HSPD1, TLE1, BPIFC, SLC5A6, TPBG, PTPN21, TMC2, MRE11, ATR, CCRL2, COL4A2,
GPC6, SMURF2, HSPA8, ARID4B, RDH11, ZNF679, TARS2, ZNF177, HLA-C, NCKAP5, KCNK7, TCF20, FBXO21, GMFB, IGSF3, ALG10, MANBAL, LRFN4, CENPB, MED12, STAG1, DCC, FNBP4, HYDIN, MYO7A,
CBFA2T3, SLC6A13, PNKP, CACNA1S, TMCC3, CCT8L2, NXNL2, ZNF256, CBR3, ZNF568, CHD6, TMC5, MGA, TSPOAP1, ZNF143, CEP170, NPHP1, VPS54, USP2, TTC38, HBA1, RSPH1, CHMP6, DDX60, NDN,
NUDT21, PRAMEF6, GPATCH1, HSD17B1, HDAC2, PER3, ITIH2, MKRN2, MYT1L, SLC13A1, GTF3A, ZNF804B, TMEM9, TCEAL2, ITGA3, SLC37A2, ZNF106, TMPRSS5, CUL9, RTEL1, RAB2A, EIF2AK4, SLC35F5, ZC3H14, ZNG1A,
SLFN13, SMARCA4, LOXHD1, AGBL5, BMP3, DHX38, AKAP8, OR2M3, RPGRIP1, RLF, DNAH2, CNTLN, ANKRA2, IPO9, HIBADH, MIA3, LDLR, MSLN, FBXW8, IREB2, HMCN1, DENND1B, UFM1, MED29, RAD50,
COL19A1, ABCC6, MSS51, IP6K1, RABGEF1, ABCC5, CR1, TMEM132E, EEF1AKMT2, SULT1C2, ZNF225, DAGLB, TMTC2, SLPI, TNS2, PSME3IP1, UBN1, USP5, LRRC41, GPR179, KSR1, AHNAK2, ZNF668, VPS8, OSBPL11,
SPG7, FSD1, RETREG2, GCN1, LAMC3, SP1, PGBD2, IGSF9B, RP1L1, ELAPOR1, ANKRD30A, GLT8D2, CEP164, RINT1, NBEAL1, NF2, AMPD1, ADGRG6, OR11L1, WNK2, CARMIL2, ZNF534, FRMD4B, DOCK10, H1-2,
NUP54, PIWIL3, IFI27L2, MAGEA5P, GNA13, BAHCC1, MOGAT1, TRIP11, ZNF592, ASB16, FBXW9, RNF180, KLHL36, OR5P2, CCNB3, STX10, OXA1L, WDR12, SCN8A, TMEM270, ABCA8, CMTM1, POM121L4P, PDE6C, TMEM53,
OBSCN, AK5, MAPK12, PLCL2, CYB5R3, KRTAP26-1, CNTD1, ITPR2, OR2T11, PKDREJ, SRD5A1, PRMT8, WDR17, RAD23A, PDS5B, ITSN1, SYNE2, TLCD3B, ZNF385A, MYPN, CDRT4, CERK, MAGEA4, ZNF432, HERC3,
MTFMT, BAZ1B, ASB4, EDIL3, UBA2, PDAP1, MAP2, LRP1B, MANEA, SPATA2, EEF2, CAMKK2, DMXL2, BEND5, GK2, UBE2D4, ENDOU, ERBB4, MOS, SEL1L, TIMELESS, H2AC20, GOLGA8IP, ADAMTS3, TP53,
ANXA13, TLR9, OR5D16, SKOR2, ANKS3, KCNT2, GPHB5, KRT4, RPL3, ASAP2, KIF19, KRT84, ZBTB38, ARFIP2, CYP3A7, ELOA2, HDC, CDC14B, ZNF461, FZD5, PRPF31, PRDM1, SLC38A2, CACNA1E, STON2,
SPEG, RAB11FIP5, DDX1, SNX29, KRT31, DEDD2, H4C4, ZBTB33, NEIL3, SEMA3C, FTMT, SALL2, BRCA1, TEP1, PRKD2, SIGLEC6, MRPS35, ANKAR, RBM11, PITPNM1, VPS13B, ACTN2, DNAJB1, ANKRD11, LTB4R2,
RHBDD3, ZNF347, PDZRN4, PUS7L, TBCD, MAGEA3, SNIP1, ADCY2, ATM, OTOL1, C2CD2, DCHS2, JAM2, RYR2, DGKI, CYSLTR1, PFKFB1, DAB2IP, MANSC4, SAMD4B, AGAP2, GALNT4, CEL, COMP, VPS41,
ANK2, IFNE, OR2AE1, CCDC40, PTPRS, RETSAT, OR1C1, FAM135B, IRF9, ARHGEF35, BRCA2, TKT, KMO, OSBP, ZNF112, EPS15L1, CEP97, CPNE6, GPR139, SSBP4, SHCBP1, APC, RMDN3, MCHR1, SMC2,
AKNA, PDHA2, CNOT12, SLC5A7, ASXL3, PDP2, MIS18BP1, RGS19, C5, ZNF208, SERPINA9, DPM3, UPF1, TAPBPL, SLC9A6, FBN3, UCHL5, LRP2, CPXM1, FGD5, IFT43, DNAH9, NWD1, DYNC2LI1, AKAP9,
OR2T2, DNAH6, KNTC1, SLC2A3, CCDC180, USP40, RTTN, HTR2A, COL12A1, CRAT, LRGUK, CEBPZ, ESCO1, RXRB, OR13J1, OR4X2, GIGYF1, SLF2, OR6K2, ZNF189, TTC31, TBC1D23, SPAG1, NBEAL2, SPTBN5,
OR4M1, COL16A1, FLNA, AJAP1, PCDH15, PDPR, BRAT1, SERPINB10, XDH, KCNJ6, UTP20, MUC4, LRP1, ARHGEF33, BCAR3, ADGRG7, TKFC, KIF27, CDK12, CDYL, FLT4, HAUS4, SLC38A12, ZNF678, MLC1,
ST6GALNAC1, KIF2B, MS4A14, MARCHF10, TFPI2, MTCL1, KCNH2, TTN, WDR25, PKN3, SHC2, ALPP, NAV3, ANKRD13C, NCOR1, GALNT10, ASPG, CRYBA2, CEP152, SEPHS2, OR51Q1, CCNI, PPFIBP2, EP300, HDAC4,
QRSL1, TRIP10, PDE11A, OR1E2, PMFBP1, VPS33A, HIVEP2, ACRV1, MCTP2, IVNS1ABP, DNAH8, ARAP2, ARMCX3, DMAC2, PML, ZNF266, MAN2A2, PCDHAC1, PCMTD1, KRTAP13-4, MAN2B2, AUNIP, FANCA, BET1, BPGM,
TMEM231, PPP3CA, CHRNG, PTGIS, KMT2C, ANO5, SMG7, RFPL3, TMPRSS15, VPS35, ANKRD13B, SMC3, PAEP, IFIT1B, CAPN3, ZNF518A, COL14A1, ZMYM1, SLC9A8, COL1A2, PROX1, AGBL1, TGM6, GCC1, GOLIM4,
FREM1, DNAH3, ZNF839, STAM2, NEBL, CSMD2, DSG4, NFIB, SLC2A12, CCNE1, ARHGAP1, ADCY10, RYR3, PTPRB, IRF4, GSE1, FBXO10, IFT80, USP25, TNPO2, MAP3K9, ACTRT1, DCDC1, SCYL3, LRAT,
UNC79, MCM3, CDH12, SACS, CATSPERT, ADGRG4, SDK1, CACNA1I, OR5AR1, UBQLN2, TCOF1, SH3GL1, ZMYM6, ARID4A, ARR3, CROCC, PPRC1, PGAP6, CDC23, AARS2, GLRB, ARAP1, CSPP1, OTOG, RBP3,
ZFP42, TMEM130, CDC5L, ITGB2, TYW3, OR2M5, VIPAS39, ANKRD44, CCDC136, MPHOSPH6, ZNF814, SOHLH2, KRTAP10-10, SPTA1, AGK, NLRP7, ISG15, HEATR1, TMEM63C, PRRG3, MTFR1, CCDC78, APOL3, SERPINI1, ZP4,
FNDC3A, ADARB2, COL5A3, PXDNL, RAD54L, SNURF, LY6K, KIF1A, ARSA, HAPLN4, TECPR1, MAPRE1, MEX3D, NUDT22, DIDO1, ZNF687, LOC646870, VAV3, SLC25A16, SF3A3, SLC24A4, PGBD5, HERC1, ALG10B, HRNR,
BPIFB6, NYNRIN, PID1, ALDH3A2, TUBA1A, NUP98, ITPKC, TENM1, ZNF572, ALMS1, APOBEC3F, LMO7, BLTP3B, RNF213, GPATCH8, PROCA1, ATP2C2, DENND2C, ANKRD31, FAM111B, KANK2, MET, FUBP3, KDM4D, NYAP2,
TSEN54, OR10AG1, MPHOSPH10, SYBU, RPN1, ARMC2, OR4K13, NF1, FSD2, ZFYVE26, MASTL, ICE1, TAF2, SMAGP, SEC31B, ZNF98, SAMD9, TRPM2, RAB14, FGD2, RPS6KB2, OR5P3, WBP1L, QSER1, RPE,
ZNF700, HEPH, NCSTN, CCT3, CD22, ADORA1, MUC3A, BLTP3A, OR4M2, PWP2, ATXN7, NEFH, GPAT3, GPBP1L1, PALM2AKAP2, ODF1, MYH4, ZNF391, CYP8B1, LTBP2, CDH23, HIVEP3, PCYOX1, MPHOSPH9, FIGN,
HFM1, IMPG2, ACR, CDH10, RNPS1, MUC17, PPP2R5C, PPP3R2, CYP4F12, TP73, PCDHGA12, NUP85, HEXA, FLNC, GALNT2, ITSN2, RELT, TMEM65, KIF2A, RXFP3, PLEKHA6, ADAMTS18, CDK13, TNP2, ANP32A,
RNF139, INTS6, DUSP14, COL22A1, CERKL, HOMEZ, THBS1, MXRA5, SLC8A1, ADAMTS6, SLC16A3, ZNF804A, PDE4B, PROKR2, POU4F1, TLN1, TNFSF10, EPG5, OR5K4, KNL1, CNGA4, NDEL1, PZP, ATP8B4, PTN,
DNAH5, GPR63, KCNIP2, PLA2G4A, MBTPS1, USP36, OR51G2, ANK3, GRM8, ZWINT, SLC6A12, UNC80, ZNF257, TRAF5, KRT72, RSF1, EFCAB6, NIF3L1, ZNF43, CILK1, ECE2, TRIM62, CRACR2B, GNB1, STAP2,
CCDC18, PLEKHB2, KMT2E, KCNQ1, DHX57, DNAH17
